GO term: glycine metabolic process
Species: Aspergillus nidulans FGSC A4
Database: Gene Ontology annotations
Description: The chemical reactions and pathways involving glycine, aminoethanoic acid.
Identifier: GO:0006544
Synonyms: glycine metabolism
Parent terms: is a proteinogenic amino acid metabolic process
Child terms with annotated genes: glycine biosynthetic process (5); glycine catabolic process (3)
Aspect: biological process
Evidence codes: IEA electronic annotation

Genes annotated directly (1):
- ANIA_10901 (glycine decarboxylase subunit P): involved in, IEA

Further genes annotated to more specific terms (7):
- ANIA_01074 (glycine decarboxylase subunit H)
- ANIA_01198 (glycine decarboxylase subunit T)
- ANIA_01342 (alanine--glyoxylate transaminase)
- ANIA_03058 (glycine hydroxymethyltransferase SHM2)
- ANIA_05426 (threonine aldolase family protein)
- ANIA_07564 (threonine aldolase GLY1)
- ANIA_10745 (serine hydroxymethyltransferase)
